GREM1
Homo sapiens, miEAA, miRTarBase mature

microRNAs (18):
- hsa-miR-4778-3p
- hsa-miR-4659b-3p
- hsa-miR-511-3p
- hsa-miR-27a-5p
- hsa-let-7a-3p
- hsa-miR-8485
- hsa-let-7b-3p
- hsa-miR-300
- hsa-miR-124-3p
- hsa-miR-4659a-3p
- hsa-miR-381-3p
- hsa-miR-98-3p
- hsa-let-7f-1-3p
- hsa-miR-100-3p
- hsa-miR-6740-5p
- hsa-miR-603
- hsa-miR-4666a-3p
- hsa-miR-203a-3p
